integrin activation
Homo sapiens, Gene Ontology annotations

The aggregation, arrangement and bonding together of an integrin, a heterodimeric adhesion receptor formed by the non-covalent association of particular alpha and beta subunits, that lead to the increased affinity of the integrin for its extracellular ligands.

Identifier: GO:0033622
Synonyms: integrin complex activation; integrin complex assembly
Parent terms: is a protein-containing complex assembly
Aspect: biological process
Evidence codes: IBA biological aspect of ancestor; IDA direct assay; IEA electronic annotation; IMP mutant phenotype; ISS sequence or structural similarity

Genes annotated directly (10):
- COL16A1 (collagen type XVI alpha 1 chain): involved in, IDA PMID:16754661
- FERMT3 (FERM domain containing kindlin 3): involved in, IMP PMID:19234460; IDA PMID:19234463; IBA; IEA
- FERMT2 (FERM domain containing kindlin 2): involved in, IMP PMID:22030399; IEA
- KRIT1 (KRIT1 ankyrin repeat containing): involved in, IDA PMID:23317506
- ITGB1BP1 (integrin subunit beta 1 binding protein 1): involved in, IDA PMID:23317506; ISS; IEA
- FN1 (fibronectin 1): involved in, IMP (has input integrin alphav-beta3 complex; has input integrin alphav-beta3 complex) PMID:24658351
- CXCL12 (C-X-C motif chemokine ligand 12): involved in, IDA PMID:29301984
- MZB1 (marginal zone B and B1 cell specific protein): involved in, ISS; IEA
- CX3CL1 (C-X3-C motif chemokine ligand 1): involved in, IMP PMID:23125415
- TLN1 (talin 1): involved in, IEA

Complexes and other annotated entities (1):
- ICAP1-KRIT1 integrin activation complex: involved in, IDA PMID:23317506
